Organism: Homo sapiens
Source: CellMarker 2.0
Tissue: Peripheral blood
Condition: normal

Marker genes (4):
- CXCR3 (C-X-C motif chemokine receptor 3): experiment (PMID 22982718)
- CD4 (CD4 molecule): experiment (PMID 28777444)
- CD3: experiment (PMID 28777444)
- IFN-gamma: experiment (PMID 20868565, 28777444)

Cell type: T helper1 (Th1) cell, Peripheral blood
Cell Ontology: CL:0000545
Papers: Imbalance of Th17 to Th1 cells in Behcet's disease. Clinical and experimental rheumatology 2010 (PMID 20868565) | Relation of circulating T cell profiles to airway inflammation and asthma control in asthmatic pregnancy. Acta physiologica Hungarica 2012 (PMID 22982718) | Intracellular Cytokine Detection by Flow Cytometry in Surface Marker-Defined Human Peripheral Blood Mononuclear T Cells. Current protocols in toxicology 2017 (PMID 28777444)
